Organism: Homo sapiens
Source: Rat Genome Database disease ontology annotations
Evidence codes: IAGP association of genotype and phenotype

Genes annotated directly (1):
- RPL3L (ribosomal protein L3 like): IAGP from ClinVar; IAGP from OMIM; IAGP from ClinVar PMID:25741868

Disease: dilated cardiomyopathy 2D
A dilated cardiomyopathy that is characterized by neonatal onset of severe cardiomyopathy, with rapid progression to cardiac decompensation and death unless the patient undergoes heart transplantation and that has material basis in homozygous or compound heterozygous mutation in the RPL3L gene on chromosome 16p13.
Identifier: DOID:0081160
Synonyms: CMD2D
Parent terms: is a autosomal recessive disease; is a dilated cardiomyopathy
